mRNA m(6)A methyltransferase activity
Xenopus laevis, Gene Ontology annotations

Catalysis of the reaction: an adenosine in mRNA + S-adenosyl-L-methionine = an N(6)-methyladenosine in mRNA + H+ + S-adenosyl-L-homocysteine. This activity is the methylation of adenines in mRNA with the consensus sequence RRACH, where R is a purine, and H is C, A, or U.

Identifier: GO:0001734
Synonyms: mRNA (N6-adenosine)-methyltransferase activity
Parent terms: is a mRNA methyltransferase activity
Aspect: molecular function
Evidence codes: IEA electronic annotation; ISS sequence or structural similarity

Genes annotated directly (3):
- mettl14.L (methyltransferase 14, N6-adenosine-methyltransferase non-catalytic subunit L homeolog): enables, ISS
- mettl16.L (methyltransferase 16, RNA N6-adenosine L homeolog): enables, IEA; ISS
- mettl3.L (methyltransferase 3, N6-adenosine-methyltransferase complex catalytic subunit L homeolog): enables, IEA

Shown not to apply (1):
- mettl14.L : enables, ISS
